Organism: Mus musculus
Source: miEAA, GO Annotations indirect mature

microRNAs (51):
- mmu-miR-1187
- mmu-miR-1193-5p
- mmu-miR-1198-5p
- mmu-miR-124-3p
- mmu-miR-132-3p
- mmu-miR-136-5p
- mmu-miR-148a-3p
- mmu-miR-15a-5p
- mmu-miR-17-5p
- mmu-miR-1839-5p
- mmu-miR-1892
- mmu-miR-1967
- mmu-miR-212-3p
- mmu-miR-24-3p
- mmu-miR-297b-3p
- mmu-miR-298-5p
- mmu-miR-329-3p
- mmu-miR-362-3p
- mmu-miR-362-5p
- mmu-miR-379-5p
- mmu-miR-466a-3p
- mmu-miR-466a-5p
- mmu-miR-466d-3p
- mmu-miR-466d-5p
- mmu-miR-466e-3p
- mmu-miR-466e-5p
- mmu-miR-466f-3p
- mmu-miR-466h-5p
- mmu-miR-466i-3p
- mmu-miR-466i-5p
- mmu-miR-466j
- mmu-miR-466k
- mmu-miR-466l-5p
- mmu-miR-466m-5p
- mmu-miR-466n-3p
- mmu-miR-466n-5p
- mmu-miR-466p-5p
- mmu-miR-467f
- mmu-miR-467g
- mmu-miR-511-3p
- mmu-miR-5120
- mmu-miR-582-5p
- mmu-miR-669f-3p
- mmu-miR-669m-3p
- mmu-miR-669m-5p
- mmu-miR-672-5p
- mmu-miR-703
- mmu-miR-709
- mmu-miR-741-3p
- mmu-miR-804
- mmu-miR-9-5p

microRNA set: cobalt ion binding (GO:0050897)
